GO term: endoplasmic reticulum tubular network organization
Species: Gallus gallus
Database: Gene Ontology annotations
Description: A process that is carried out at the cellular level which results in the assembly, arrangement of constituent parts, or disassembly of the endoplasmic reticulum (ER) tubular network. The ER tubular network is the ER part that that has membranes with high curvature in cross-section.
Identifier: GO:0071786
Synonyms: endoplasmic reticulum tubular network organisation; ER tubular network organisation; ER tubular network organization
Parent terms: is a endoplasmic reticulum organization
Child terms with annotated genes: endoplasmic reticulum tubular network formation (3); endoplasmic reticulum tubular network maintenance (1); endoplasmic reticulum tubular network membrane organization (3)
Aspect: biological process
Evidence codes: IBA biological aspect of ancestor; IEA electronic annotation; ISS sequence or structural similarity

Genes annotated directly (6):
- A0A8V0ZVF4: involved in, IBA
- DMTN (dematin actin binding protein): involved in, IEA
- LNPK (lunapark, ER junction formation factor): involved in, IEA; IBA
- RAB10 (RAB10, member RAS oncogene family): involved in, IEA; ISS
- REEP2 (receptor accessory protein 2): involved in, IBA; IEA
- TMEM170A (transmembrane protein 170A): involved in, ISS; IBA

Further genes annotated to more specific terms (4):
ARL6IP1, ATL2, RTN1, ZFYVE27
